Organism: Saccharomyces cerevisiae S288C
Source: Gene Ontology annotations
Aspect: biological process
Evidence codes: IMP mutant phenotype

Genes annotated directly (1):
- TGS1 (RNA methyltransferase): involved in, IMP PMID:11983179

Further genes annotated to more specific terms (85):
SPB1 SME1 SNR47 SNR54 NOP56 GCD10 EMG1 SNR69 RTT10 TRM5 DIM1 SNR77 SMD1 SNR62 SNR53 TRM13 TRM10 TRM82 SWM2 SNR52 SNR68 SNR63 TRM3 SNR39B SNR64
TRM1 SNR57 BUD23 NOP58 TRM8 SNR58 MSS1 SNR51 BMT6 TYW3 TRM7 SNR48 NOP1 SNR76 TRM44 SNR13 ABD1 SNU13 SNR24 SNR73 TRM11 GCD14 MRM1 SNR61 SNR59
SNR74 SMX3 TRM12 SNR67 SNR50 NCL1 SNR65 SMD2 SMX2 TRM112 SNR78 TRM9 SMB1 TRM732 BMT5 SNR79 YMR265C SNR72 PPM2 NOP2 RRP8 RCM1 SNR56 SNR66 SNR87
SNR41 MRM2 SNR70 ABP140 SNR55 SNR40 SMD3 SNR60 SNR71 SNR75

GO term: RNA methylation
Posttranscriptional addition of a methyl group to either a nucleotide or 2'-O ribose in a polyribonucleotide. Usually uses S-adenosylmethionine as a cofactor.
Identifier: GO:0001510
Parent terms: is a RNA modification; is a macromolecule methylation
Child terms with annotated genes: tRNA methylation (22); rRNA methylation (55); 7-methylguanosine cap hypermethylation (9); RNA (guanine-N7)-methylation (5)
